Organism: Nakaseomyces glabratus CBS 138
Source: Gene Ontology annotations
Aspect: molecular function
Evidence codes: IEA electronic annotation

Genes annotated directly (2):
- CAGL0D06270g: enables, IEA
- ALG8 (dolichyl-P-Glc:Glc1Man(9)GlcNAc(2)-PP-dolichol alpha-1,3-glucosyltransferase): enables, IEA

Further genes annotated to more specific terms (35):
- CAGL0L12804g
- CAGL0M06787g
- CAGL0A00209g
- ALG5 (dolichyl-phosphate beta-glucosyltransferase)
- ANP1 (Anp1p)
- CAGL0F04895g
- KRE5 (Kre5p)
- CAGL0L07216g
- IPC1 (phosphatase PAP2 family protein)
- CAGL0J10604g
- CAGL0B04565g
- BMT5
- CHS3 (chitin synthase CHS3)
- FKS3 (putative 1,3-beta-D-glucan synthase)
- CAGL0M07381g
- CAGL0B02233g
- BMT3 (BMT3)
- CAGL0A04587g
- CAGL0M00220g
- CAGL0F00759g
- CAGL0L07172g
- OCH1 (initiation-specific alpha-1,6-mannosyltransferase)
- BMT2
- CAGL0K12342g
- GPI14 (glycosylphosphatidylinositol-alpha 1,4 mannosyltransferase I)
- BMT6
- CAGL0K00979g
- PBN1 (Pbn1p)
- BMT4 (BMT4)
- BMT1 (BMT1)
- CAGL0M05489g
- CAGL0C04235g
- BMT7 (BMT7)
- KRE2 (alpha-1,2-mannosyltransferase KRE2)
- PMT2 (dolichyl-phosphate-mannose-protein mannosyltransferase PMT2)

GO term: hexosyltransferase activity
Catalysis of the transfer of a hexosyl group from one compound (donor) to another (acceptor).
Identifier: GO:0016758
Synonyms: transferase activity, transferring hexosyl groups
Parent terms: is a glycosyltransferase activity
Child terms with annotated genes: mannosyltransferase activity (26); oligosaccharyl transferase activity (1); 1,4-alpha-oligoglucan phosphorylase activity (1); acetylglucosaminyltransferase activity (3); inositol phosphoceramide synthase activity (1); glucosyltransferase activity (3)
